Organism: Homo sapiens
Source: Harmonizome dataset GeneRIF Biological Term Annotations
Set type: biological term
Association: gene-biological term associations from literature-supported statements describing functions of genes
Measurement: association by literature curation

Genes (1026):
RARRES2, HLA-DQA1, PARP1, CA9, CYP2E1, TRPC3, TRAP1, LCN2, IRF7, TCF7L2, EDN1, TSPAN7, TRB, TIMM8A, BPIFA1, TGFA, DOCK1, TNFSF13B, PXN, SERPINB5, CD1E, UNC93B1, HUS1B, LMNB1, ANTXR1,
HAVCR1, KAT7, TG, MCM10, TOM1, NOS2, MTOR, ETV1, SCNN1D, NUCLEOLIN, YAP1, CNTN1, ANGPTL4, SELE, NEO1, SOD1, SELP, TLR4, CD200R1, CTTN, PROS1, GRIN1, ICAM1, DKK3, DPP4,
PTBP2, PTN, PSEN1, JAK2, FADD, IGF1R, F2R, POT1, SLPI, EHF, SLC6A3, ZNF746, HDAC3, PRKCQ, SPARC, CD36, GHRL, TLR2, IGFBP2, NF1, DHH, SYP, ARF1, POLB, DRD3,
RGS3, NUDT15, KCNA5, XAGE1B, FAM111A, MAP3K4, EDN3, CHM, STAT1, RARA, DYNLL1, IDO1, CLEC1B, STIM1, HLA-DPB1, SPTBN1, CADM3, BBC3, NRP1, HFE, PTGDS, SEM1, ADAR, AGTRAP, MAPK1,
SECISBP2, INSL3, IGK, LEP, CD93, BRAF, SPON1, ATF6, PPP3R1, ABCG2, MAVS, A2M, TRPC1, SAA1, GP1BA, SMAD4, SFTPD, TSG101, TRAF5, FGA, MMP9, CAMP, STAT3, CREB3, IFI16,
SOX2, ICAM3, S100A7, HSPB8, TDRD3, MSX2, TCIRG1, DEFA1, SPP1, FCRL6, AGT, KIR2DL1, ESR2, NEU3, TNR, TRO, RCN1, KLRD1, CD74, TACR2, PTPRZ1, ARF4, FAS, PIR, CD226,
ADM, DMBT1, EDA, PRKACB, ESR1, FAIM, MAP2K5, GJA1, PTP4A3, SIGLEC12, FMR1, DEFA6, HLA-G, ABCA1, CST3, ELN, SEMA7A, BCL2L2, CST9, ACTC1, LPL, ING3, CD247, GPR17, CDH13,
ADCY8, STAM, CEACAM1, CLEC4D, AOC1, ATOH7, PACSIN1, DNMT3A, KCNB1, DCTPP1, KCNA4, TRAF1, HBB, VTCN1, SNCA, ANGPT2, CCR1, MCAM, NAPRT, MT-CO1, THY1, GGPS1, HEPACAM, IGF2BP3, BOC,
FCGR3A, BTNL8, CCL23, DUT, CCN5, VCAM1, STYK1, PMAIP1, JUP, PARK7, C4A, CD69, SLC2A4, E2F1, LAMC2, CD40, PROC, PRL, SRSF9, TLN1, CCND2, TPO, CDH5, TNFSF4, MCPH1,
FGF1, GARS1, HBA1, CETP, TNF, APOB, CBL, LHX3, CLCN5, IDE, TGFB1, CD24, IL5, CD28, PHB1, MUC1, RGS10, ITGB1, SMAD7, AGER, G6PC2, DCN, HSPA9, CAPN10, XIAP,
HEY1, P2RY2, CD177, PTGES3, CRYAB, IGFBP6, UCP2, C1QB, CD209, HEBP2, TXNL1, TMUB1, PIBF1, CEACAM6, LRRK2, CLDN3, FUBP1, DEFA5, VEGFA, TSLP, APLP2, ARHGDIA, PKD2, CRYGS, ORAI1,
PSD, NRCAM, HPBP, CYP11B2, CD72, CREB3L4, ST8SIA4, LGALS13, KSR2, RAB9A, C3, GNAT2, RPSA, COL24A1, LRRC32, LILRA3, CD99, CRNN, PCSK5, AREG, PIK3R1, HPX, IL13, F7, MMP12,
HNRNPUL1, C1QC, BMF, TIAM1, GOLGA4, HSD3B2, SELL, MDGA2, CRTAC1, VIM, NECTIN4, LATS2, SFRP1, CCL20, HSPD1, KIR3DL1, ARHGEF1, ELAVL4, TNFSF12, TIGIT, EZH2, PYCARD, NECTIN3, MMP14, BAK1,
ITGB3, CD58, POMC, TSC22D3, PLAGL2, CYP2D6, MIR331, CHGA, FLNA, POU2F1, PTGDR2, TOP1, ANXA7, DUSP2, PLAU, HIF1A, TPM1, SLAMF6, ACTB, CDKN1B, CD207, CAPN1, TNFSF11, PTPN6, HMOX1,
NR4A1, MBL2, RGMA, CDC25C, PFKFB3, PINK1, PROM1, TIA1, PIK3CG, LGALS1, TMSB4X, IL33, SPPL3, HLA-A, KRT7, HGF, CA2, PTH, TNFRSF6B, ESRRA, FGFR1, FAM162A, CD4, CXCL16, IL13RA1,
RELN, CD8A, MAP3K1, NECTIN1, EIF5, PDYN, CTSB, FBXO44, KCNA1, KIR2DL4, KRT10, CFTR, CXCR5, FCER1A, VHL, PECAM1, HAMP, NR4A3, C5AR1, HRG, ADAM33, PRKCD, CRTAM, FNDC5, BCL2A1,
MIR506, HES1, BECN1, ABCA12, CD70, SPAG1, NSF, ETF1, RAB11A, EPOR, MRTFA, DYRK1A, TLR7, VDAC1, WRN, BCL2L11, IL12A, PRF1, EPCAM, NHERF2, EMP1, PRDX6, DPYSL3, NCR2, SOD2,
PTK2B, RACK1, RPS19, TARS1, CCL26, SART3, S1PR1, CDCP1, CADM1, CR2, F2, PDGFB, IL1RN, DKK1, ST8SIA2, GHSR, BTNL2, PDIA2, HLA-DQA2, HLA-B, FOLH1, SP1, CR1, STAB2, KEL,
CEACAM5, HAVCR2, RHAG, EBAG9, ADRA2A, IL36G, CDH16, TNFRSF21, KDM2B, IFT54, ITGAV, RAD18, CD33, AGO2, BCL3, GC, GNLY, CYGB, SMAD3, MAPK14, GATA1, TJP1, RIGI, NCF1C, COL13A1,
BACE2, FCMR, PKM, WNT2B, NRXN3, MMP2, MAN1B1, BST2, TEK, FGFBP1, SULT1A1, TTN, ERG, GLP1R, SKI, PRKCZ, SLA, PDCD4, ITGA6, CACNA1A, HTN3, MTERF1, LARP6, C1QA, LCP2,
CPE, MYBPC1, VTN, SELENOP, CD244, MICA, TIRAP, HAX1, SHB, CD3G, AMBP, UCHL1, SFTPA1, HEXIM1, TACSTD2, TRAF3IP2, GDNF, PRKAR2A, CDKN1A, CXCR4, UMOD, SKP1, SDC1, PSCA, PTPN11,
MIF, NEDD8, DBI, SMPD4, PLA2G2A, NANOG, RAPGEF3, IL4, PKD3, ADIPOR1, PDE4A, SVIL, CAV1, BCAM, MAP3K12, FCN1, GULP1, WDR5, HYAL1, PPP1R1C, SCN1A, GDF15, PAK1, APOA4, DIABLO,
PPM1D, F13A1, CD38, SRC, DDR1, CACNA1C, AMBN, CDH2, KMT2A, MUC4, FN1, GAS1, GRB2, FOXP3, CLMP, PDCD1, ANXA2, STAT6, STIM2, TNFRSF11A, CD14, SYK, CSF2, F5, RNASEL,
ILK, CD160, RICTOR, GSN, STMN1, CD59, BTK, ADAM12, TTK, ADRB2, CRP, NOX4, PLAT, NPW, TNFSF10, MIR31, TNFRSF4, MAPT, CTNNB1, AKT1, RNF34, ATP2B1, GLRX, CD19, KIR2DS2,
HBA2, TLR9, HSPA4, CYP3A4, IFNB1, PPIA, KHDRBS1, COL7A1, MIB2, LILRB1, CDON, ATG5, HSD17B10, CCN1, LRP1, SLAMF1, EIF2AK2, PTK2, VWF, WT1, IGLON5, PKD1, AUH, ACKR1, RFC1,
COPS5, MCL1, CAPN3, SH3GLB1, FLT1, CDH15, S100A9, BSG, NTRK2, NCR3, DLG1, CD47, PRKACA, CDH3, CD1D, IGFBP3, GSK3B, CD34, AOC3, PDPK1, NR1H4, MAPK3, UFL1, ISG15, CD52,
TRA, LINGO1, HSP90AB1, SLC25A20, CCN2, CSH1, ADAMTSL1, CD163, HVCN1, CLECL1, APOH, ORM1, TLR3, IGFBP7, TRPM2, HSP90AA1, PPP3CA, CD274, HLA-DQB1, PLA2G4A, PTPRC, HMGXB4, DRD4, AURKA, AMFR,
JUN, ZG16B, RAF1, CYP7A1, NFKB1, NDRG1, ATM, WNK1, APP, ABCB9, F11, FEN1, CCR7, SMO, STAR, ICAM2, MIR21, HRAS, GZMB, PCTP, ADAMTS12, ADAM9, POLK, TMEM102, FOXC2,
F11R, DDX3X, WNT5A, BCAR1, NCAM1, SIRT1, CD44, FCN2, B3GAT2, NCR3LG1, KIT, DGAT1, SAMD9, IKBKB, STAMBP, STING1, GFER, ALKBH2, PROCR, CLCA1, MET, HSPA5, PF4, BCL10, TICAM1,
IRF3, PTHLH, LPAR1, DPT, CD300A, IL2RA, LAT, WHRN, PAEP, CD1B, CC2D2A, TRPM8, GAPDH, CPT1A, HMGB1, NEWENTRY, CD276, SLC26A4, ANO7, F9, CALM1, CD40LG, CD1A, ADAMTS1, CRK,
PREP, PIF1, ADAM10, THBD, SET, TTR, TRAF6, SH2D1A, SIRPA, ALCAM, PGR, BST1, FGF19, DAZAP2, KDM5B, SERPINA1, RRM1, TFRC, CXCL8, PLG, BTN3A1, FSHR, RGS4, RALA, HERPUD1,
CFL1, MIR133B, ITGB2, CXCR3, SGPL1, ABL1, DIO3, MAPK8, FOXM1, CX3CL1, RELA, PTEN, PRKCA, LIN28A, FASLG, EIF4E, THBS1, PRNP, INHBA, RAD51AP1, TNFRSF8, UHRF2, ADIPOQ, BCL2L1, RIPK1,
TMOD1, MIR155, FGF18, ASPN, IKBKG, LTBP4, ATF4, S100A4, ITGB7, KRT19, ICOSLG, CD55, ERBB2, BAX, LY96, IFIH1, RELB, CD86, SCARB1, TXN, TRAF2, GLYAT, AICDA, IL4R, DEPP1,
JAM3, CRISP3, PRDM1, APEX1, BIRC5, IAPP, CSNK2A1, CENPF, AMOT, PRKAB1, NIPSNAP1, STRAP, STAMBPL1, IL6, APOA1, HSPA1A, KCNMA1, GBF1, F8, CCR5, AGTR1, DOCK3, ITGA4, MDM2, SMURF1,
HSP90B1, CCL5, TRIB3, PI3, SERPINE1, RHOD, NET1, HLA-DQB2, SNRNP70, RUSC1, TP53, TPM2, CFL2, KLRK1, ZNF668, IFNG, BRCA1, HSPB1, HMGN2, BCL2, LAMA5, TWF1, FLOT2, ANK2, BAAT,
RGN, CYP17A1, EFNB1, BMP7, MICAL1, PTGS2, PTAFR, IER3, DSCAM, TRAF7, PRKCSH, CD81, SLC6A2, ITIH2, BMPR2, LEFTY1, MDK, DCSTAMP, PLCG1, NCOA2, GBA3, ADRM1, LEPQTL1, FBLN1, PLK1,
YWHAQ, GNAI2, CD1C, NISCH, TLR8, PDPN, RHOA, ITGA2, SMARCA4, SHC1, CCL13, ATG12, KITLG, DOK2, ATP5PF, CCN3, TGFBI, CD80, TBX1, EFNB2, GPI, TAPBP, HLA-E, INS, LAT2,
RUNX1, SNX20, CSF2RB, SMS, ITK, IGSF11, ITGAM, NAMPT, MCM3AP, ACVR1B, CDH1, DUS2, WNT1, TYROBP, MIR17HG, NFKB2, AFP, PLVAP, NPBWR1, DDR2, CCR3, IL15, S100A8, MIR638, PER1,
ERN1, ATP1A2, TNFRSF1B, ITPKC, LGI1, CASP8, DMD, FCN3, KPNA1, DCC, L1CAM, CFLAR, PPARG, SERPINA12, IL10, PDCD1LG2, AP2M1, ERP29, CALR, CCND1, TRPV1, NR2C2, FCRL4, PCNA, EGFR,
OSCAR, GNAS, GH1, PTX3, CEBPD, B4GALT1, IL21, CD8B, MADCAM1, HLA-DRB1, ICOS, FXYD5, BABAM1, TRPA1, KDR, EPB41L3, EGFL7, ITSN1, CTLA4, VAV1, CAPN2, VDR, KIR2DS3, FKBP1A, ACSL5,
HOXA10, APAF1, NCR1, FDCSP, ITGA5, APOE, ITGB4, RAC1, HGS, PRTN3, MAPK9, SMARCA2, ITGAL, TCL1A, TOB2, TFPI, TPT1, EPHB4, TICAM2, FEM1C, AQP4, TBXA2R, UBE2B, KLF2, FLNC,
MYD88

Set: molecule
